mood disorder
Xenopus laevis, Alliance of Genome Resources disease annotations

A cognitive disorder that involves a disturbance in mood as the predominant underlying feature.

Identifier: DOID:3324
Synonyms: affective disorder; affective disorders; episodic mood disorder; mood disorders
Parent terms: is a cognitive disorder
Child terms with annotated genes: depressive disorder (138); bipolar disorder (83)
Evidence codes: IEA electronic annotation

Associated genes (11):
- sat1.S (spermidine/spermine N1-acetyltransferase 1 S homeolog): implicated via orthology, IEA based on SAT1 (Hsa)
- bdnf.L (brain-derived neurotrophic factor L homeolog): marker via orthology, IEA based on BDNF (Hsa)
- adcy9.L (adenylate cyclase 9 L homeolog): implicated via orthology, IEA based on ADCY9 (Hsa)
- rara.L (retinoic acid receptor alpha L homeolog): marker via orthology, IEA based on RARA (Hsa)
- bdnf.S (brain-derived neurotrophic factor S homeolog): marker via orthology, IEA based on BDNF (Hsa)
- avpr1b.S (arginine vasopressin receptor 1B S homeolog): implicated via orthology, IEA based on AVPR1B (Hsa)
- c3.S (complement C3 S homeolog): marker via orthology, IEA based on C3 (Hsa)
- sat1.L (spermidine/spermine N1-acetyltransferase 1 L homeolog): implicated via orthology, IEA based on SAT1 (Hsa)
- adcy9.S (adenylate cyclase 9 S homeolog): implicated via orthology, IEA based on ADCY9 (Hsa)
- c3.L (complement C3 L homeolog): marker via orthology, IEA based on C3 (Hsa)
- rara.S (retinoic acid receptor alpha S homeolog): marker via orthology, IEA based on RARA (Hsa)

Further genes annotated to more specific terms (201):
slc6a4.L ank3.S gabrb1.L l1cam.S impa2.L raph1.S panx1.L vwf.L calm2.L atp1a3.L grin2a.S srsf3.L gpx1.S eif4b.L tnfrsf11b.L brd1.S comt.S dgka.S drd2.L mbl2.L hspa1a.S foxp2.L mc1r.L stk33.L ren.S
gabrb1.S srsf3.S sstr5.L ntrk2.S crp.2.L cyp2d6.S nr3c1.S mc1r.S calm2.S slc5a7.L dgka.L pten.S bmal1.S htr1b.L cat.2.L npy.S slc5a7.S chrm2.S crhbp.L gad1.L slc6a4l.L snca.L stk33.S cat.2.S syne1.L
med12.L mapk1.S atosb.S cdc42.S tph1.L il1b.L psme1.L rap1gap.S il6.S gpx1.L htr1a.L oxtr.S ndufs7.S grin2a.L atp1a3.S oprm1.L nr3c1.L slc6a4l.S htr3b.L dusp1.S crp.2.S marcks.L gnb3.L xbp1.S drd2.S
ddc.S arrb1.L cat.L crhbp.S gad1.2.S ncam1.L gnb3.S npy2r.L pawr.L oprk1.S npy2r.S crp.4.L ctnnd2.L ngf.S crp.L becn1.L syn1.S tph2.S tph2.L npy2rl.S dusp1.L prl.L il10.S prl.2.S slc18a1.S
oprk1.L ppp1r1b.S bmal1.L eif4b.S htr2c.S hspa1a.L ddc.L arrb1.S igf1.L comt.2.S slc6a4.S chrnb3.L htr2a.L xbp1.L gad1.2.L cadm1.L gata1.L reln.L snca.S adcy7.L comt.L gsk3b.S fosb.S htr2c.L ptgs2.S
impa2.S slc18a1.L sstr5.S gdnf.S il10.L gabra3.L cat.3.L gch1.L pten.L hspa1l.S ptgs2.L nppc.L adipoq.S ngfr.S syne1.S gdnf.L tent5a.S prl.2.L rap1gap.L prl.S oxtr.L ntrk2.L il6.L il1b.S oprm1.S
ank3.L htr2a.S cdc42.L akt1.L gad1.S fosb.L cadm1.S grin2b.L ngfr.L gata2.L cntnap2.L htr1b.S ptgs1.S grn.L chrm2.L per3.L chrnb3.S cntnap2.S htr1a.S adipoq.L igf1.S xirp2.S gabra5.L nts.L atosb.L
gata2.S marcks.S ncam1.S tent5a.L brd1.L per3.S gabra5.S xirp2.L cat.3.S syn1.L raph1.L gch1.S gata1.S tnfrsf11b.S mapk1.L gsk3b.L foxp2.S ngf.L akt1.S nppc.S ndufs7.L nts.S tlr7.L psme1.S npy.L
pawr.S
